Organism: Macaca mulatta
Source: Gene Ontology annotations
Aspect: molecular function
Evidence codes: IBA biological aspect of ancestor; IEA electronic annotation

Genes annotated directly (4):
- ACTB (actin beta): enables, IEA
- SNCA (synuclein alpha): enables, IEA
- HAMP (hepcidin antimicrobial peptide): enables, IEA
- SLC31A2 (solute carrier family 31 member 2): enables, IEA; IBA

Further genes annotated to more specific terms (152):
A0A5F7ZEM1 A0A5F8AHW3 ACE2 ACTN2 ADRB2 AKAP9 AKT1 AMIGO1 ARFGAP2 ARPP19 ATP1B1 ATP1B2 ATP1B3 ATP2A2 ATP2A3 BCL2 BSND CABP1 CABP2 CABP4 CACHD1 CACNB1 CACNB4 CACNG1 CACNG2
CACNG3 CACNG4 CACNG5 CACNG6 CACNG7 CACNG8 CALM1 CALM2 CALM3 CAV3 CFTR CHRNA7 CLCN2 CLTRN COMMD1 DLG1 DPP10 DPP6 FGF11 FGF12 FGF13 FGF14 FHL1 FKBP1A FKBP1B
FLNA FXYD1 FXYD3 FXYD4 FXYD5 FXYD6 FXYD7 GEM GLRX GNB1 GPD1L GRM2 GRM3 GRM7 GSTM4 HFE ITPR1 KCNAB1 KCNAB2 KCNB1 KCNB2 KCNE3 KCNE4 KCNE5 KCNG1
KCNG2 KCNG3 KCNG4 KCNIP1 KCNIP2 KCNIP3 KCNIP4 KCNMB1 KCNMB2 KCNMB3 KCNMB4 KCNS1 KCNS2 KCNS3 KCNV1 KCNV2 LAMP1 LAMP2 LOC100425888 LOC114669762 LRRC26 LRRC38 LRRC52 LRRC55 MCUB
MICU1 MRPS6 NALF1 NALF2 NEDD4 NEDD4L NHERF1 OXSR1 PACSIN3 PCSK9 PDZK1 PHPT1 PRKCB PRKG1 PTPN3 RANGRF RASA3 REM1 REM2 RRAD SCN1B SCN2B SCN3B SCN4B SGK1
SGK2 SGK3 SLC30A1 SMDT1 SNF8 STAC STAC2 STAC3 STIM1 STIM2 STIMATE STK39 STOM STOML1 STOML3 STX1A TMEM168 TMEM237 TMPRSS3 TRAPPC1 UNC93A WNK1 WNK2 WNK3 WNK4
WWP2 YWHAE

GO term: transporter regulator activity
Binds to and modulates the activity of a transporter.
Identifier: GO:0141108
Parent terms: is a molecular function regulator activity
Child terms with annotated genes: channel regulator activity (144); transporter activator activity (23); transporter inhibitor activity (32)
